SINTILIMAB
Homo sapiens, DGIdb

Targets (5):
- FGFR3 (fibroblast growth factor receptor 3): JAX-CKB
- NRAS (NRAS proto-oncogene, GTPase): JAX-CKB
- PDCD1 (programmed cell death 1): antibody, inhibitor; ChEMBL, GuideToPharmacology, TTD
- BRAF (B-Raf proto-oncogene, serine/threonine kinase): JAX-CKB
- CD274 (CD274 molecule): JAX-CKB
